Organism: Pseudomonas aeruginosa PAO1
Source: Gene Ontology annotations
Aspect: biological process
Evidence codes: IBA biological aspect of ancestor; IEA electronic annotation

Genes annotated directly (1):
- thrS (threonine--tRNA ligase): involved in, IEA; IBA

GO term: threonyl-tRNA aminoacylation
The process of coupling threonine to threonyl-tRNA, catalyzed by threonyl-tRNA synthetase. The threonyl-tRNA synthetase is a class-II synthetase. The activated amino acid is transferred to the 3'-OH group of a threonine-accetping tRNA.
Identifier: GO:0006435
Parent terms: is a tRNA aminoacylation for protein translation
